# Genomic-3 iModulon

Organism: Bradyrhizobium diazoefficiens USDA 110
Source: iModulonDB, dataset modulome
Method: independent component analysis of an RNA expression compendium
Expression variance explained: 0.14%

Member genes:
- bll0266
- blr8198
- blr1732
- bsl5490
- blr7840
- bsl8208
- blr1644
- bsr8262
- bll1684
- blr0013
- bsr5206
- blr3564
- bll5216

Regulator: Genomic
Function: Unknown
Category: Genomic
